# methylmalonic

Organism: Homo sapiens
Source: Harmonizome dataset GeneRIF Biological Term Annotations
Set type: biological term
Association: gene-biological term associations from literature-supported statements describing functions of genes
Measurement: association by literature curation

Genes (14):
- SUCLA2 (succinate-CoA ligase ADP-forming subunit beta)
- TCN2 (transcobalamin 2)
- MMUT (methylmalonyl-CoA mutase)
- MCEE (methylmalonyl-CoA epimerase)
- PCCA (propionyl-CoA carboxylase subunit alpha)
- MMACHC (metabolism of cobalamin associated C)
- MMAB (metabolism of cobalamin associated B)
- ACSF3 (acyl-CoA synthetase family member 3)
- MTR (5-methyltetrahydrofolate-homocysteine methyltransferase)
- MMADHC (metabolism of cobalamin associated D)
- DHFR (dihydrofolate reductase)
- HCFC1 (host cell factor C1)
- FOLH1 (folate hydrolase 1)
- MMAA (metabolism of cobalamin associated A)
